Soga1
Mus musculus, miEAA, miRTarBase mature

microRNAs (17):
mmu-miR-15a-5p mmu-miR-298-5p mmu-miR-709 mmu-miR-329-3p mmu-miR-876-5p mmu-miR-1946a mmu-miR-425-5p mmu-miR-34b-5p mmu-miR-124-3p mmu-miR-5126 mmu-miR-690 mmu-miR-362-3p mmu-miR-181a-5p mmu-miR-3099-3p mmu-miR-546 mmu-miR-19b-3p mmu-miR-541-5p
